increased histone H3-S10 phosphorylation during vegetative growth
Schizosaccharomyces pombe, PomBase single-locus phenotype annotations

A cellular process phenotype observed in the vegetative growth phase of the life cycle in which phosphorylation of serine at position 10 of histone H3 is increased.

Identifier: FYPO:0004080
Synonyms: increased histone H3 phosphorylation at S10 during vegetative growth; increased histone H3S10 phosphorylation during vegetative growth
Parent terms: is a abnormal histone phosphorylation during vegetative growth
Child terms with annotated genes: increased histone H3-S10 phosphorylation at the silent mating-type locus during vegetative growth (1)

Genes whose perturbation gives this phenotype (1):
- dis2 (type 1 serine/threonine-protein phosphatase catalytic subunit Dis2): dis2delta (deletion, Western blot assay) PMID:24945319

Further genes annotated to more specific terms (1):
- clr3 (class 2 histone deacetylase Clr3)
